normal GTP binding
Schizosaccharomyces pombe, PomBase single-locus phenotype annotations

A molecular function phenotype in which occurrence of GTP binding by a gene product (usually a protein) in a mutant is normal (i.e. indistinguishable from wild type).

Identifier: FYPO:0001527
Parent terms: is a normal molecular function; is a binding phenotype

Genes whose perturbation gives this phenotype (2):
- rga2 (putative Rho-type GTPase-activating protein Rga2): rga2+ (wild_type, Overexpression, Western blot assay) PMID:18793338; rga2delta (deletion, Western blot assay) PMID:18793338
- rhb1 (Rheb GTPase Rhb1): rhb1-K120R (amino_acid_mutation, Not assayed or wild type, Enzyme assay data) PMID:16262791; rhb1-N153T (amino_acid_mutation, Not assayed or wild type, Enzyme assay data) PMID:16262791; rhb1-S21G (amino_acid_mutation, Not assayed or wild type, Enzyme assay data) PMID:16262791
